GO term: chloride transmembrane transporter activity
Species: Caenorhabditis elegans
Database: Gene Ontology annotations
Description: Enables the transfer of chloride ions from one side of a membrane to the other.
Identifier: GO:0015108
Synonyms: chloride ion transmembrane transporter activity
Parent terms: is a monoatomic anion transmembrane transporter activity
Child terms with annotated genes: chloride channel activity (46); chloride:monoatomic cation symporter activity (17)
Aspect: molecular function
Evidence codes: IBA biological aspect of ancestor; IDA direct assay; IEA electronic annotation

Genes annotated directly (2):
- abts-1 (Anion exchange protein): enables, IDA PMID:15814591
- sulp-4 (STAS domain-containing protein): enables, IDA PMID:15814591; IBA

Genes annotated directly: enables, IEA (4):
- clh-1 (CBS domain-containing protein)
- clh-2 (Chloride channel protein)
- clh-3 (Chloride channel protein;Chloride channel protein clh-3)
- clh-4 (Chloride channel protein)

Genes annotated directly: enables, IBA (7):
- sulp-5 (STAS domain-containing protein)
- sulp-7 (SLC26A/SulP transporter domain-containing protein;STAS domain-containing protein)
- sulp-8 (STAS domain-containing protein)
- sulp-2 (STAS domain-containing protein)
- sulp-3 (Sulfate permease family protein 3)
- sulp-6 (STAS domain-containing protein)
- sulp-1 (STAS domain-containing protein)

Further genes annotated to more specific terms (59):
- nkcc-1 (Solute carrier family 12 member 1;Solute carrier family 12 member 9)
- snf-9 (Sodium-dependent nutrient amino acid transporter 1)
- best-4 (Bestrophin homolog)
- B0303.11 (Solute carrier family 12 protein B0303.11)
- mod-5 (Transporter)
- lgc-38 (Gamma-aminobutyric acid receptor subunit beta)
- glc-2 (Glutamate-gated chloride channel subunit beta)
- T04B8.5 (Solute carrier family 12 member 9)
- best-11 (Bestrophin homolog)
- best-20 (Bestrophin homolog)
- best-18 (Bestrophin homolog;Bestrophin homolog 18)
- best-13 (Bestrophin homolog 13)
- exp-1 (Gamma-aminobutyric acid receptor exp-1)
- best-16 (Bestrophin homolog)
- best-8 (Bestrophin homolog)
- ooc-3 (Chloride channel CLIC-like protein 1)
- dat-1 (Sodium-dependent dopamine transporter)
- snf-2 (Transporter)
- best-6 (Bestrophin-6)
- best-7 (Bestrophin homolog)
- best-26 (Bestrophin homolog 26)
- best-22 (Bestrophin homolog;Bestrophin homolog 22)
- cat-1 (Major facilitator superfamily (MFS) profile domain-containing protein)
- glc-1 (Glutamate-gated chloride channel alpha)
- lgc-43 (Neurotransmitter-gated ion-channel ligand-binding domain-containing protein)
- best-19 (Bestrophin homolog)
- best-2 (Bestrophin homolog 2)
- kcc-1 (K+/Cl-Cotransporter;Solute carrier family 12 member 6)
- kcc-2 (K+/Cl-Cotransporter)
- best-12 (Bestrophin homolog 12)
- F56F4.3 (Sodium-dependent dopamine transporter)
- exl-1 (Chloride intracellular channel exl-1)
- ttyh-1 (Protein tweety homolog 1)
- best-10 (Bestrophin homolog)
- best-14 (Bestrophin homolog 14)
- F10E7.9 (Amino acid permease/ SLC12A domain-containing protein)
- avr-14 (Ig-like domain-containing protein;Neurotransmitter-gated ion-channel ligand-binding domain-containing protein)
- gab-1 (Gamma-aminobutyric acid receptor subunit beta)
- snf-3 (Sodium- and chloride-dependent betaine transporter)
- best-23 (Bestrophin homolog)
- exc-4 (Chloride intracellular channel exc-4)
- best-21 (Bestrophin homolog)
- lgc-35 (Gamma-aminobutyric acid receptor subunit beta)
- lgc-55 (Ligand-Gated ion Channel)
- best-5 (Bestrophin homolog 5)
- best-1 (Bestrophin homolog 1)
- best-17 (Bestrophin homolog 17)
- C09B9.85 (Bestrophin homolog)
- lgc-34 (Neurotransmitter-gated ion-channel ligand-binding domain-containing protein)
- snf-11 (Transporter)
- best-3 (Bestrophin homolog)
- best-24 (Bestrophin homolog 24)
- kcc-3 (Amino acid permease;Potassium/chloride cotransporter 3)
- best-15 (Bestrophin homolog 15)
- best-25 (Bestrophin homolog 25)
- snf-7 (Transporter)
- best-9 (Bestrophin homolog 9)
- snf-5 (Sodium-dependent transporter snf-5)
- mod-1 (Serotonin-gated chloride channel mod-1)
